Organism: Homo sapiens
Source: Harmonizome dataset GeneRIF Biological Term Annotations
Set type: biological term
Association: gene-biological term associations from literature-supported statements describing functions of genes
Measurement: association by literature curation

Genes (7):
- PTPRC (protein tyrosine phosphatase receptor type C)
- PTPRF (protein tyrosine phosphatase receptor type F)
- PTPRA (protein tyrosine phosphatase receptor type A)
- PTPRS (protein tyrosine phosphatase receptor type S)
- PTPRE (protein tyrosine phosphatase receptor type E)
- PTPRM (protein tyrosine phosphatase receptor type M)
- PTPRD (protein tyrosine phosphatase receptor type D)

Set: domain2s
